Organism: Homo sapiens
Source: DGIdb

Targets (5):
- ATXN2 (ataxin 2): DTC
- DRD2 (dopamine receptor D2): inhibitor; ChEMBL, TTD
- HRH1 (histamine receptor H1): inhibitor; GuideToPharmacology
- HTR2A (5-hydroxytryptamine receptor 2A): inhibitor; ChEMBL, GuideToPharmacology
- IDH1 (isocitrate dehydrogenase (NADP(+)) 1): DTC

Compound: THIOTHIXENE
